Organism: Homo sapiens
Source: GenCC gene-disease validity submissions

Genes (1):
- CDH1 (cadherin 1): moderate (autosomal dominant, Ambry Genetics); strong (autosomal dominant, Ambry Genetics); definitive (autosomal dominant, Illumina) PMID:15831593 PMID:24793288; strong (autosomal dominant, Labcorp Genetics (formerly Invitae)) PMID:28301459 PMID:29348693; 1 more

Disease: blepharocheilodontic syndrome 1
Identifier: MONDO:0054740
